GeneRIF Biological Term Annotations
Organism: Homo sapiens
Source: Harmonizome
Statements describing functions of genes distilled from biomedical publications

## cpkcalphanpkcdelta
Genes: CDH3, PRKCA, PRKCB, PRKCD

## treml2
triggering receptor expressed on myeloid cells-like 2. TREML2 is located in a gene cluster on chromosome 6 with the single Ig variable (IgV) domain activating receptors TREM1 (MIM 605085) and TREM2 (MIM 605086), but it has distinct structural and functional properties (Allcock et al., 2003 [PubMed 12645956]).[supplied by OMIM, Mar 2008] (NCBI Entrez Gene Database, 79865)
Genes: CD276, TREML2

## cxcl8il8induced
Genes: BCL10, CARD10, CXCL8, MALT1, VEGFA

## rpechoroid
Genes: GSTM1, GSTM5

## pdrg
Genes: PDRG1, TP53

## suppressible
Genes: IHH, SHH

## apol6
apolipoprotein L, 6. This gene is a member of the apolipoprotein L gene family. The encoded protein is found in the cytoplasm, where it may affect the movement of lipids or allow the binding of lipids to organelles. [provided by RefSeq, Jul 2008] (NCBI Entrez Gene Database, 80830)
Genes: APOL6, FABP2

## cry1cryptochrome
Genes: BMAL1, CRY1

## cnih2
Genes: CNIH1, CNIH2

## tlks
Genes: TLK1, TLK2

## ile179
Genes: INSL3, RXFP2

## gchenoshigh
Genes: GCH1, NOS3

## pctaire1
Genes: CDK16, CDK5, CDKN1B, NSF

## scfskp2mediated
Genes: CDKN1B, CDT1, SKP2

## cartilages
Genes: HSPG2, PDPN, VWA1

## pglyrp3
Genes: PGLYRP3, PPARG

## cbp8020
Genes: AGO2, CTIF

## znf224
zinc finger protein 224.  (NCBI Entrez Gene Database, 7767)
Genes: ALDOA, DEPDC1, PRMT5, SLC25A1, WT1, ZNF224

## dsc3dsg1
Genes: DSC3, DSG1

## ccl5ccr1
Genes: CCL5, CCR1

## rs2111699
Genes: GSTZ1, MAP3K7

## appps1htau
Genes: APP, MAPT

## cbfa2t3glis2
Genes: CBFA2T3, GLIS2

## dlc1kibra
Genes: DYNLL1, ESR1, WWC1

## paclitaxelmediated
Genes: BCL2, BCL2L1, CAV1, MAPK8, NFKB1

## synovioctes
Genes: TP53, TP53AIP1

## nre
Genes: FGF2, SRSF1

## ulkatg13fip200
Genes: ATG13, MTOR, RB1CC1, ULK1, ULK2

## fic1related
Genes: ATP8B1, NR1H4, PRKCZ

## cyt1
Genes: CD46, ERBB4, PSEN1

